GO term: steroid biosynthetic process
Species: Candida dubliniensis CD36
Database: Gene Ontology annotations
Description: The chemical reactions and pathways resulting in the formation of steroids, compounds with a 1,2,cyclopentanoperhydrophenanthrene nucleus; includes de novo formation and steroid interconversion by modification.
Identifier: GO:0006694
Synonyms: steroid anabolism; steroid biosynthesis; steroid formation; steroid synthesis; steroidogenesis
Parent terms: is a steroid metabolic process; is a lipid biosynthetic process
Child terms with annotated genes: sterol biosynthetic process (4); phytosteroid biosynthetic process (1)
Aspect: biological process
Evidence codes: IEA electronic annotation

Genes annotated directly: acts upstream of or within, IEA (4):
CD36_21010, ERG26, ERG27, ERG6

Further genes annotated to more specific terms (4):
- ERG4 (delta(24(24(1)))-sterol reductase)
- DAP1 (Dap1p)
- ERG1 (squalene monooxygenase)
- ERG24 (delta(14)-sterol reductase)
